Organism: Homo sapiens
Source: miEAA, miRWalk GO mature

microRNAs (7):
hsa-let-7e-5p, hsa-miR-124-3p, hsa-miR-26b-5p, hsa-miR-335-5p, hsa-miR-631, hsa-miR-671-5p, hsa-miR-92a-3p

microRNA set: GO0009812 flavonoid metabolic process
